GO term: neural plate development
Species: Danio rerio
Database: Gene Ontology annotations
Description: The process whose specific outcome is the progression of the neural plate over time, from its formation to the mature structure. The neural plate is a flat, thickened layer of ectodermal cells. The underlying dorsal mesoderm signals the ectodermal cells above it to elongate into columnar neural plate cells. The neural plate subsequently develops into the neural tube, which gives rise to the central nervous system.
Identifier: GO:0001840
Parent terms: is a epithelium development; part of chordate embryonic development
Child terms with annotated genes: neural plate morphogenesis (7)
Aspect: biological process
Evidence codes: IGI genetic interaction

Genes annotated directly (1):
- notch1a (notch receptor 1a): acts upstream of or within, IGI with ZFIN:ZDB-MRPHLNO-041207-4, ZFIN:ZDB-MRPHLNO-041207-7 PMID:17134690

Further genes annotated to more specific terms (7):
htt, nkd1, wnt11f2, smo, shha, neurod4, vangl2
